Organism: Gallus gallus
Source: Gene Ontology annotations
Aspect: cellular component
Evidence codes: IEA electronic annotation; ISS sequence or structural similarity

Genes annotated directly (4):
- DYNC1LI1 (dynein cytoplasmic 1 light intermediate chain 1): located in, IEA; ISS
- RAB11A (RAB11A, member RAS oncogene family): located in, IEA; ISS
- RAB11FIP3 (RAB11 family interacting protein 3): located in, IEA
- SCARB2 (scavenger receptor class B member 2): located in, IEA

Further genes annotated to more specific terms (40):
AP2A2, RAB22A, RAB10, RAB8A, AP2M1, SLC48A1, HVCN1, INPP5B, MPEG1, OCRL, AP2B1, TBC1D5, STON1, TYRP1, RAB11AL, RAB43, RAB39A, PIP4P1, RAB9B, A0A8V1ABB1, AP2S1, SLC15A2, RAB7B, LAMP1, RAB20,
SYT7, RAB34, LAMP2, VAMP7, SLC11A1, APPL2, STON2, PIKFYVE, EPS15, SLC9A9, RAB23, RAB31, RAB8B, TCIRG1, SLC18A3

GO term: endocytic vesicle membrane
The lipid bilayer surrounding an endocytic vesicle.
Identifier: GO:0030666
Parent terms: is a cytoplasmic vesicle membrane; is a bounding membrane of organelle; part of endocytic vesicle
Child terms with annotated genes: clathrin-coated endocytic vesicle membrane (10); phagocytic vesicle membrane (31)
